Organism: Sus scrofa
Source: Gene Ontology annotations
Aspect: biological process
Evidence codes: IEA electronic annotation

Genes annotated directly (2):
- NPPC (natriuretic peptide C): involved in, IEA
- NPR2 (natriuretic peptide receptor 2): involved in, IEA

GO term: c-di-GMP signaling
Any process that mediates the transfer of information from one cell to another using c-di-GMP as the signal.
Identifier: GO:0061939
Synonyms: 3',5'-cyclic di-GMP signaling; cyclic di-(3':5')-guanosine monophosphate signaling; cyclic di-GMP signaling; cyclic diguanylate signaling
Parent terms: is a cell-cell signaling
